Organism: Caenorhabditis elegans
Source: WormEnrichr library GO Cellular Component AutoRIF
Set type: genes linked to the term through PubMed papers that mention both

Genes (26):
atg-9, bec-1, cps-6, cup-5, daf-16, daf-2, epg-6, epg-8, epg-9, exp-1, hyl-1, hyl-2, ikke-1, lagr-1, lgg-1, lgg-2, ogt-1, pha-4, rab-3, rab-7, skn-1, snap-29, unc-51, vps-34, vps-39,
wdr-46

Set: autophagosome membrane (GO:0000421)
